Microcystic Meningioma
Homo sapiens, Harmonizome dataset DisGeNET Gene-Disease Associations

Link: https://www.disgenet.org/browser/0/1/0/C1384408
Set type: disease
Association: gene-disease associations curated from genetic association studies
Measurement: genetic association by data aggregation from genome-wide association and other genetic association studies

Genes (12):
AKT1, ALAD, BAP1, CST3, CSTB, CTSL, HES1, MLLT10, NF2, PGR, PTEN, SMO
